Transcription factor: MYOD1 (myogenic differentiation 1)
Species: Homo sapiens
Database: ChEA3 tissue library, all tissues
Content: genes co-expressed with the factor in samples of this tissue

Co-expressed genes (300):
CDH15, MYOG, STAC3, PITX3, RAPSN, SGCA, CHRNG, CDK4, RP1-302G2.5, CHRND, FITM1, HSPB2-C11orf52, ASB5, PRDM12, CAV3, KLHL41, TPM2, CACNG1, NTN5, PRKAG3, DES, CHRNA1, TNNT1, TNNT3, TNNI1,
ATOH8, ITGA7, SCN4A, MYL11, BIN1, ENO3, TNNC2, NGFR, MYL1, RYR1, SLN, TNNI2, SYPL2, COX6A2, PDLIM3, GLI1, VGLL2, MYF6, JPH2, SRL, CA3, CAVIN4, CORO6, CKM, CASQ1,
MYOZ1, HEYL, ATP2A1, SRPK3, CACNA1S, PYGM, MYBPC2, DOK7, DUSP13B, ALPK3, ACTA1, TSPAN9, MYBPC1, SMTNL1, SMTNL2, MYADML2, FGFR4, KLHL40, ANKRD23, TNNC1, TRIM54, TMOD4, RP11-766F14.2, SHD, STYXL2,
PROB1, MYF5, MYLK2, HJV, MYH2, RPL7P3, RTN2, FHL3, MYOT, MYPN, P2RX6, TXLNB, FBP2, DHRS7C, AMPD1, C10orf71, TRDN, HAS1, RBM24, TMEM38A, KLHL38, MYBPH, ASB10, APOBEC2, ADSS1,
TCAP, RPL3L, GYS1, MYMK, SH3BGR, UNC45B, CALML6, GAS1, PPDPFL, LRRC14B, PPP1R3C, PERM1, HSPB2, LRRC39, KCNJ12, SYNPO2L, OBSCN, LRRC17, PGAM2, ZNF106, SHISA4, ACTN3, PLPP7, HSPB3, MYO18B,
SEMA6C, UCP3, MSTN, SMCO1, MB, MYOM3, TMEM52, GPR153, NT5C1A, PACSIN3, SIX1, AGL, PEBP4, ACTN2, PKDCC, LDB3, ADPRHL1, CACNB1, SMYD1, MAMSTR, ASB2, PRKACA, SPEG, JPH1, ANKRD2,
SCN5A, NEB, TBX15, CYB5R1, LMOD2, XIRP2, SGCG, TCEA3, YIPF7, MYOZ3, CFL2, PPP1R3A, CLCN1, ACTC1, KCNS3, ARHGEF25, FHL1, FLNC, MYH1, MYOM1, DUSP29, COQ8A, MYH3, CAND2, CHRNB1,
CAP2, TEAD4, IP6K3, KLHL30, PGM1, ABRA, POPDC3, HSPB8, MSS51, GAMT, ART1, MUSTN1, HSPB6, USP13, SETD7, CKMT2, SMPX, GPC1, LRRC20, MYH8, MACROD1, ATP1B4, FYCO1, YBX3, SHMT2,
PFKFB1, RP11-451G4.2, SVIL, MYOM2, CMYA5, DCAF6, HTRA1, NCKAP5L, XIRP1, FXYD1, HRC, PFKM, MYL6B, ITGB1BP2, NEXN, CSRP3, LBX1, HOXC10, CLIC5, OLFML2B, ATP2A2, CH17-472G23.4, TMTC1, CASQ2, NRAP,
STBD1, KBTBD12, MRAS, FBXO40, C19orf47, CCDC154, MYO18A, MUSK, FNDC5, ASB15, PHKA1, PPP1R14B, ALDH1B1, KLHL31, ADORA1, TRIM72, ART3, SYNPO, PPP1R27, SNTA1, NFE2L1, CTDSP2, CLTCL1, LRRC2, PDE4DIP,
ACHE, JSRP1, SLC25A4, PTP4A3, HHIPL2, MYH7, NES, ANKRD1, CAPN6, TACC2, DNAJB5, HTRA3, IDI2, PADI2, WI2-1896O14.1, DMPK, ABLIM2, SPATS2L, NPTX2, PRPF18, ZBTB47, LAMA2, SIX2, MYL3, TTN,
KIF1C, DVL1, PALMD, TRIM55, MAPK12, LMCD1, AC013461.1, PRR32, LZTS2, AK1, NOS1, TRIM63, TBX1, ASB11, EHBP1L1, DDIT4L, DYRK1B, MEF2C, DNASE1L1, HHATL, SYNM, LDHD, MFN2, RXRG, NMRK2
